cofactor biosynthetic process (GO:0051188)
Caenorhabditis elegans, WormEnrichr library GO Biological Process AutoRIF

Set type: genes linked to the term through PubMed papers that mention both

Genes (81):
- elt-2 (Transcription factor elt-2)
- F46C5.9 (WD_REPEATS_REGION domain-containing protein)
- gpa-13 (Guanine nucleotide-binding protein alpha-13 subunit)
- eya-1 (Protein phosphatase eya-1)
- unc-5 (Netrin receptor unc-5)
- nhl-2 (B box-type domain-containing protein)
- cnnm-5 (Metal transporter cnnm-5)
- cdc-48.2 (Transitional endoplasmic reticulum ATPase homolog 2)
- lin-14 (Protein lin-14)
- cdc-48.1 (Transitional endoplasmic reticulum ATPase homolog 1)
- myo-3 (Myosin-3)
- mnr-1 (Menorin)
- mig-17 (Metalloprotease mig-17)
- mab-5 (Homeobox protein mab-5)
- gcy-33 (Soluble guanylate cyclase gcy-33;guanylate cyclase)
- sod-3 (Superoxide dismutase)
- D1054.3 (SGS domain-containing protein)
- unc-119 (Protein unc-119)
- unc-54 (Myosin-4)
- sir-2.1 (NAD-dependent protein deacetylase sir-2.1)
- ceh-34 (Homeobox protein ceh-34)
- cgh-1 (ATP-dependent RNA helicase cgh-1)
- dhs-21 (L-xylulose reductase)
- cep-1 (Transcription factor cep-1)
- mab-3 (Protein male abnormal 3)
- aak-2 (5'-AMP-activated protein kinase catalytic subunit alpha-2)
- hbl-1 (C2H2-type domain-containing protein;Hunchback-like protein)
- smf-2 (NRAMP-like transporter smf-2)
- unc-23 (BAG domain-containing protein)
- gst-10 (Glutathione S-transferase P 10;glutathione transferase)
- cbp-1 (Protein cbp-1)
- hpl-2 (Chromobox protein homolog hpl-2)
- smf-3 (NRAMP-like transporter smf-3)
- dnj-13 (DnaJ homolog subfamily B member 13)
- unc-40 (Netrin receptor unc-40)
- cog-1 (Homeobox domain-containing protein)
- ufd-1 (Ubiquitin fusion degradation protein 1 homolog)
- ain-1 (ALG-1 INteracting protein)
- sax-7 (Fibronectin type-III domain-containing protein;Neuroglian)
- cul-2 (Cullin-2)
- daf-16 (Forkhead box protein O)
- pop-1 (Protein pop-1)
- skn-1 (BZIP domain-containing protein;Protein skinhead-1)
- prmt-5 (Protein arginine N-methyltransferase 5)
- coel-1 (Tubulin-specific chaperone cofactor E-like protein)
- wht-6 (ABC transporter domain-containing protein)
- B0280.11 (Putative tyrosine-protein phosphatase B0280.11)
- dmd-3 (Doublesex- and mab-3-related transcription factor dmd-3)
- hsp-90 (Heat shock protein 90)
- ubxn-3 (UBX domain-containing protein 3)
- mig-10 (Abnormal cell migration protein 10)
- egl-1 (Programmed cell death activator egl-1)
- madd-2 (E3 ubiquitin-protein ligase TRIM9)
- fbl-1 (Fibulin-1)
- pph-5 (Serine/threonine specific protein phosphatases domain-containing protein;Serine/threonine-protein phosphatase 5)
- lig-4 (DNA ligase IV)
- ced-10 (Ras-related protein ced-10)
- mig-18 (Abnormal cell migration protein 18)
- mab-10 (NAB transcription cofactor mab-10)
- alg-1 (Protein argonaute-1)
- unc-6 (Netrin unc-6)
- ran-2 (Ran GTPase-activating protein 2)
- gst-1 (Glutathione S-transferase P)
- unc-45 (UNC-45/Cro1/She4 central domain-containing protein)
- hsp-16.2 (Heat shock protein hsp-16.2;SHSP domain-containing protein)
- dma-1 (LRRCT domain-containing protein)
- fozi-1 (Formin-homology and zinc finger domains protein 1)
- pyr-1 (Glutamine-dependent carbamoyl-phosphate synthase)
- lrr-1 (PIF1/LRR1 pleckstrin homology domain-containing protein)
- unc-34 (VASP tetramerization domain-containing protein;VASP_tetra domain-containing protein;WH1 domain-containing protein)
- odr-3 (Guanine nucleotide-binding protein alpha-17 subunit)
- let-2 (Collagen alpha-2(IV) chain)
- gtf-2E2 (Transcription initiation factor IIE subunit beta)
- smf-1 (NRAMP-like transporter smf-1)
- let-60 (Ras protein let-60)
- unc-62 (Homeobox protein unc-62)
- sma-9 (Transcription factor sma-9)
- lin-13 (Zinc finger protein lin-13)
- hsp-12.3 (SHSP domain-containing protein)
- slt-1 (Slit homolog 1 protein)
- hal-3 (uncharacterized protein)
